Transcription factor: ZSCAN1 (zinc finger and SCAN domain containing 1)
Species: Homo sapiens
Database: ChEA3 tissue library, colon
Content: genes co-expressed with the factor in samples of this tissue

Co-expressed genes (300):
CARS1P1, ASNSP6, OR2Z1, OR52B1P, RP3-416J7.1, KNOP1P5, RP11-548K12.13, OTOR, OR1M1, XKRY, RBMY1A3P, VDAC2P4, VN1R66P, OR11H2, VN2R19P, VTA1P1, RP11-436P7.2, LINC00265-3P, RP11-69H14.9, VN1R7P, FAM197Y8, XKRYP3, KRTAP9-3, RP11-223J15.2, OPRPN,
OR7H1P, OR1A1, RP11-760D2.4, LARP1BP3, OFD1P8Y, AC079448.1, PRPF38AP2, OR11K2P, MRPL57P1, RPL22P5, HNRNPFP1, OR2A25, MTND4LP31, TAAR2, MESTP4, CTD-2343P13.1, RP11-186O14.7, OR10X1, GVINP2, RP11-101E5.2, RP11-1082I11.2, KATNBL1P3, AGGF1P6, RP1-212G6.4, RBPJP7,
CDY10P, SPAG11B, OR51V1, AC005609.2, LLPHP1, RP11-16O13.1, HNRNPDP2, CHORDC2P, RP11-506K19.2, USP9YP4, SLC15A5, RP11-467I20.5, HMGB3P13, PHKG1P2, RP11-335E14.1, RP11-654F3.1, CYP2AB1P, RNASEH1P1, RP11-503I22.2, CTD-2517O10.5, RP11-179H18.8, RPL23AP93, BRS3, XKRYP7, RP11-144M17.1,
RP11-38O14.5, AC105443.2, OR10W1, RP11-419L9.1, OR5H3P, OR6C70, RPSAP24, MYCLP1, TAS2R2, TRAV9-1, C1GALT1P2, GPHB5, RP11-863N1.4, ELOCP17, CDY14P, CDY23P, LACTBL1, METTL21C, ACTL7B, FAM231C, RP11-350G8.4, RP13-977E11.1, OR4S1, RP11-15D14.1, SSU72L6,
OR5D15P, XXBAC-BPG299F13.16, AC092570.4, RP11-528A10.1, PSMC1P13, PCBP2P3, CTD-2583A14.1, VN1R10P, PHKBP1, DEFB112, DBIL5P2, APOL5, CLRN2, OR4C16, GOLGA8F, PTP4A1P7, RP11-810H18.1, MMP26, OR8H1, TRIM60P3Y, RP11-455J15.1, RP11-643G16.3, NLRP4, TBC1D29P, RP11-230C9.1,
BCRP9, RP11-1148O4.1, NIP7P1, RP11-163G10.4, CTA-246H3.8, BTN1A1, RP1-127L4.10, ADAM2, VTI1BP3, LINC03041, RP11-848D3.4, RP11-468N14.11, MTND5P31, NUDT19P5, OR52N5, RP11-408E5.4, RP11-206P5.1, OR5M12P, RP11-11A5.1, PRAMEF30P, RP11-731C17.1, RP11-463H24.1, RP11-375N15.1, MED15P7, RP11-449J3.3,
IQCF4P, RP13-34L8.7, RAB28P4, SPHKAP, RP11-744O11.2, OR51F1, RP11-20D14.4, RP11-690C23.4, ACTR3BP1, ZNF90P2, PRSS46P, RTP1, NDUFB4P11, SDR9C7, CCDC197, HSFY3P, OR10D5P, C1GALT1P3, OR5M8, RP3-509L4.3, TRIM64C, GAPDHP26, RP11-80F22.8, RPSAP25, TUBB4BP7,
ZNF705D, RP1-276J11.3, SALL4P5, OR4D9, RPL7P61, SUN5, RP5-966M1.4, BPIFB4, RP11-84O12.2, RP11-366M4.6, RABEPKP1, OR5AC2, PPP1R26P2, AC090283.3, FAM110D, SLC25A1P4, RP11-983C2.1, XPO6P1, MTND5P7, MBD3L5, OR6B2, AMHR2, C10orf120, TBC1D3P7, TMEM161BP1,
ZNF619P1, RPS4XP12, UBE2V1P4, RP11-206P5.2, PABPC1P5, ZNRF4, RAD23BP2, RP11-756P10.1, KCNK18, CAV3, RP11-266L9.6, FAM197Y6, SDCBP2P1, RP11-701B6.1, RP11-326A13.3, NF1P2, AC016561.1, SH2D4B, RP11-175I17.6, GOLGA2P9, RAB28P2, PRY, ENO1P3, TBC1D3P5, RP11-81A1.3,
GOLGA2P2Y, PRSS38, DEFB103B, GDPD4, PGAM3P, RP4-771M4.2, RP11-38O14.6, NTAN1P3, RP11-59E19.3, RP6-127F18.2, SLC35G3, RNF10P1, RP11-22C8.1, RP11-399D15.1, DUX4L46, RP3-340H11.2, LHFPL4, SRP72P1, OR6K2, RP11-613F22.7, OR4G1P, CDY18P, RAC1P1, SCGB1D4, DNM1P46,
DDX6P2, ADAM7, CDC27P1, KCNJ18, SPATA3, AC009518.3, RP5-947P14.2, RP11-114H7.2, CTB-47B8.5, RNASEH1P2, ST13P21, RP11-146F11.4, RP11-31K23.1, FBXO48, AKR1B1P8, SPATA31A6, SLC9A3P2, FBXL21P, NPM1P28, OR2V1, DKKL1, ESR1, RP11-456A14.1, MARK2P9, ADAM18,
KRT33B, AC005794.1, PIWIL3, RP11-557F20.2, RP11-793H4.1, PGGT1BP2, CTC-303L1.1, ZNF847P, KCNC1, TMEM91, OR1K1, AC023491.2, CLXN, XRCC6P4, ABITRAMP1, FAM197Y3, RP11-882I15.1, AC009965.1, GSTA9P, CTC-512J14.5, OBSCN-AS1, TRIM53AP, RP11-807E13.2, TYR, RP11-115D7.3
